# Charcot-Marie-Tooth disease recessive intermediate B

Organism: Saccharomyces cerevisiae S288C
Source: Alliance of Genome Resources disease annotations
Evidence codes: IEA electronic annotation; ISS sequence or structural similarity

A Charcot-Marie-Tooth disease intermediate type that has material basis in compound heterozygous mutation in the KARS gene on chromosome 16q23.

Associated genes (1):
- KRS1 (lysine--tRNA ligase KRS1): implicated via orthology, IEA based on KARS1 (Hsa) | implicated, ISS based on KARS1 (Hsa) PMID:31192300

Identifier: DOID:0110204
Synonyms: autosomal recessive intermediate Charcot-Marie-Tooth disease type B; Charcot-Marie-Tooth neuropathy recessive intermediate B; CMTRIB; RI-CMTB
Parent terms: is a Charcot-Marie-Tooth disease intermediate type; is a autosomal recessive disease
